Progressive reticulate hyperpigmentation
Homo sapiens, Human Phenotype Ontology gene annotations

Identifier: HP:0007456
Parent terms: is a Irregular hyperpigmentation

Genes with this phenotype in their diseases (4):
- KRT5 (keratin 5): Dowling-Degos disease 1 (OMIM:179850); Dowling-Degos disease (ORPHA:79145, very frequent)
- POFUT1 (protein O-fucosyltransferase 1): Dowling-Degos disease (ORPHA:79145, very frequent)
- POGLUT1 (protein O-glucosyltransferase 1): Dowling-Degos disease (ORPHA:79145, very frequent)
- PSENEN (presenilin enhancer, gamma-secretase subunit): Dowling-Degos disease (ORPHA:79145, very frequent)
